Organism: Homo sapiens
Source: miEAA, GO Annotations indirect mature

microRNAs (66):
hsa-miR-106a-5p hsa-miR-106b-5p hsa-miR-1234-3p hsa-miR-1296-3p hsa-miR-1304-3p hsa-miR-150-5p hsa-miR-17-5p hsa-miR-186-3p hsa-miR-1915-3p hsa-miR-20a-5p hsa-miR-20b-5p hsa-miR-302a-3p hsa-miR-302b-3p hsa-miR-302c-3p hsa-miR-302d-3p hsa-miR-302e hsa-miR-3151-5p hsa-miR-3180 hsa-miR-3180-3p hsa-miR-3196 hsa-miR-3665 hsa-miR-372-3p hsa-miR-373-3p hsa-miR-3934-5p hsa-miR-4258
hsa-miR-4269 hsa-miR-4438 hsa-miR-4695-3p hsa-miR-4707-3p hsa-miR-4726-3p hsa-miR-4731-5p hsa-miR-4740-3p hsa-miR-4772-3p hsa-miR-498-5p hsa-miR-5001-3p hsa-miR-5089-5p hsa-miR-512-3p hsa-miR-519d-3p hsa-miR-520a-3p hsa-miR-520b-3p hsa-miR-520c-3p hsa-miR-520d-3p hsa-miR-520e-3p hsa-miR-520g-3p hsa-miR-520h hsa-miR-526b-3p hsa-miR-5589-5p hsa-miR-619-5p hsa-miR-6504-3p hsa-miR-6506-5p
hsa-miR-6511b-5p hsa-miR-657 hsa-miR-6715b-5p hsa-miR-6736-3p hsa-miR-6764-5p hsa-miR-6778-3p hsa-miR-6791-3p hsa-miR-6811-5p hsa-miR-6816-5p hsa-miR-6829-3p hsa-miR-6836-3p hsa-miR-6840-3p hsa-miR-6890-3p hsa-miR-7107-5p hsa-miR-7151-3p hsa-miR-93-5p

microRNA set: betaine-homocysteine S-methyltransferase activity (GO:0047150)
